regulation of modification of postsynaptic actin cytoskeleton
Macaca mulatta, Gene Ontology annotations

Any process that modulates the frequency, rate or extent of modification of postsynaptic actin cytoskeleton.

Identifier: GO:1905274
Synonyms: regulation of postsynaptic actin cytoskeleton remodelling
Parent terms: is a regulation of modification of postsynaptic structure
Regulates: regulates modification of postsynaptic actin cytoskeleton
Aspect: biological process
Evidence codes: IEA electronic annotation

Genes annotated directly (2):
- RHOA (ras homolog family member A): involved in, IEA
- PRMT8 (protein arginine methyltransferase 8): involved in, IEA
